Organism: Homo sapiens
Source: Rat Genome Database disease ontology annotations
Evidence codes: IAGP association of genotype and phenotype

Genes annotated directly (1):
- WDR45 (WD repeat domain 45): IAGP from ClinVar

Disease: optic atrophy 2
An optic atrophy that has material basis in variation in a region on chromosome Xp11.4-p11.21.
Identifier: DOID:0111443
Synonyms: OPA2; optic atrophy, non-Leber type, with early onset; X-linked optic atrophy; X-linked optic atrophy 2
Parent terms: is a X-linked monogenic disease; is a Hereditary Optic Atrophies
